Gene set: Pneumothorax
Species: Homo sapiens
Database: Harmonizome dataset DisGeNET Gene-Phenotype Associations
Link: https://www.disgenet.org/browser/0/1/0/C0747708
Set type: phenotype
Association: gene-phenotype associations curated from genetic association studies
Measurement: genetic association by data aggregation from genome-wide association and other genetic association studies

Genes (68):
- PRCP (prolylcarboxypeptidase)
- COL5A2 (collagen type V alpha 2 chain)
- TGFBR1 (transforming growth factor beta receptor 1)
- TECR (trans-2,3-enoyl-CoA reductase)
- IFIH1 (interferon induced with helicase C domain 1)
- MYH11 (myosin heavy chain 11)
- ERBB3 (erb-b2 receptor tyrosine kinase 3)
- TNF (tumor necrosis factor)
- SMAD2 (SMAD family member 2)
- SMAD4 (SMAD family member 4)
- EMB (embigin)
- SMUG1 (single-strand-selective monofunctional uracil-DNA glycosylase 1)
- SLIT2 (slit guidance ligand 2)
- MMP9 (matrix metallopeptidase 9)
- PSPN (persephin)
- PRPH2 (peripherin 2)
- ABL1 (ABL proto-oncogene 1, non-receptor tyrosine kinase)
- ATP6V1E1 (ATPase H+ transporting V1 subunit E1)
- MYLK (myosin light chain kinase)
- TST (thiosulfate sulfurtransferase)
- ERBB2 (erb-b2 receptor tyrosine kinase 2)
- BTNL2 (butyrophilin like 2)
- FOXE3 (forkhead box E3)
- HLA-DRB1 (major histocompatibility complex, class II, DR beta 1)
- POMC (proopiomelanocortin)
- TSC1 (TSC complex subunit 1)
- CHST14 (carbohydrate sulfotransferase 14)
- GABPA (GA binding protein transcription factor subunit alpha)
- PSPH (phosphoserine phosphatase)
- BPIFA2 (BPI fold containing family A member 2)
- TGFBR2 (transforming growth factor beta receptor 2)
- SMIM20 (small integral membrane protein 20)
- FLCN (folliculin)
- TGFB2 (transforming growth factor beta 2)
- FEV (FEV transcription factor, ETS family member)
- PRKG1 (protein kinase cGMP-dependent 1)
- COL3A1 (collagen type III alpha 1 chain)
- CPAP (centrosome assembly and centriole elongation protein)
- IL10 (interleukin 10)
- TGFB3 (transforming growth factor beta 3)
- FBN1 (fibrillin 1)
- COL5A1 (collagen type V alpha 1 chain)
- LOX (lysyl oxidase)
- HRAS (HRas proto-oncogene, GTPase)
- MAT2A (methionine adenosyltransferase 2A)
- MMP1 (matrix metallopeptidase 1)
- PGPEP1 (pyroglutamyl-peptidase I)
- FASTK (Fas activated serine/threonine kinase)
- MSMB (microseminoprotein beta)
- COL1A1 (collagen type I alpha 1 chain)
- NFE2L2 (NFE2 like bZIP transcription factor 2)
- ACTA2 (actin alpha 2, smooth muscle)
- ELN (elastin)
- FGA (fibrinogen alpha chain)
- SMAD3 (SMAD family member 3)
- CD40LG (CD40 ligand)
- SLC25A24 (solute carrier family 25 member 24)
- BMP1 (bone morphogenetic protein 1)
- TSC2 (TSC complex subunit 2)
- ERBB4 (erb-b2 receptor tyrosine kinase 4)
- ALK (ALK receptor tyrosine kinase)
- CLPB (ClpB family mitochondrial disaggregase)
- REG1A (regenerating family member 1 alpha)
- RIDA (reactive intermediate imine deaminase A)
- MFAP5 (microfibril associated protein 5)
- SLC12A3 (solute carrier family 12 member 3)
- TESC (tescalcin)
- STXBP3 (syntaxin binding protein 3)
